Set: Hypoalbuminemia
Species: Homo sapiens
Database: Enrichr library GeDiPNet 2023
Set type: genes associated with a disease
Resource: http://gedipnet.bicnirrh.res.in/

Genes (60):
OSGEP, MMP1, WDR73, ARHGDIA, PTEN, TNFSF15, DGAT1, PDSS2, PTPRO, TNPO3, GPR35, PLCE1, APTX, MAGI2, IL12A, SMAD4, PLVAP, COQ8B, IFNGR1, MPI, MMEL1, TCF4, DGUOK, SPIB, TFAM,
COQ2, PMM2, PIK3R5, NUP133, IL6, FN1, TDP1, SLC25A13, FARSB, IL12RB1, ALB, ACTN4, POU2AF1, ITGA3, SETX, NUP107, SGPL1, IRF5, CCBE1, AHCY, ALG8, SAR1B, FOXP3, NPHS1, PRF1,
COL7A1, NPHS2, BMPR1A, MST1, B2M, TNFRSF1B, CD55, SKIC3, MYO1E, SLC35A2
